Organism: Homo sapiens
Source: ChEA3 tissue library, retina
Content: genes co-expressed with the factor in samples of this tissue

Co-expressed genes (300):
MYL7, ITLN1, PABPC5, UCP1, HMGCS2, RP11-692N5.2, TMPRSS5, EIF4A2P3, RP5-875O13.7, FAM8A6P, CTB-147C22.3, CDK19, RP11-345J13.1, AP000568.2, CTD-2073O6.1, RP11-446H18.1, PLEKHA3P1, RPL7P1, OSTN, LRP8, SNRPEP2, RP1-241P17.4, RP11-34P1.2, KSR1, SS18L1,
USP27X, CNBD1, SNRPFP1, RP11-159J3.1, AC007919.18, ZNF565, ADRA2B, RPS27P14, RPL22, PDK4, RPS6, SNRPGP2, HSF4, PNPLA5, MORF4L1, RAB11AP1, EIF4EBP2, SGCG, RANP4, HSPE1P3, BLOC1S5-TXNDC5, SOX5P1, AMZ2P1, PNPLA3, NPIPA7,
ZBTB33, SIAH1, NBPF11, RP11-54D18.2, PPP1R2P10, PTHLH, DAAM1, CD24P4, RP13-444K19.1, CYP1A1, RPL23AP96, NPIPB1P, AC007325.3, AC023491.1, AC015688.3, CH507-9B2.4, VN1R90P, RPL23AP97, TBC1D26, AC005251.3, CCDC13, PRKAB2, ARMC10P1, RP11-341N2.5, SPCS2P4,
KB-1183D5.16, AC027682.1, STK24P1, MPHOSPH8, AC104843.3, MTND4P12, TPT1P1, HHATL, NAP1L1P3, RP11-959F10.6, RPL23AP24, RP11-665C16.9, ZMYND11, SEC63, TNNI3K, AC104534.3, AC006486.9, CH17-385C13.2, PPIAP22, CRPPA, MESTP2, ZNF558, CLDND1, LRCH2, RAB6D,
RP11-486E2.1, RPS3A, PAN2, CASC3, RPL7P27, EIF4A2, AC093106.6, RPL36AP15, SRSF5, RP11-283C24.2, NACA3P, RPL7, WDR82, EEF1GP1, RP11-433A19.2, AC092106.1, RP11-256G5.1, ZNF304, AMD1, SOWAHB, RP11-266L9.6, UNC119B, AC079776.4, CFDP1, CCDC28A,
FAM133DP, ATG4AP1, SOD1P2, ZNF711, ZDHHC11B, RPL36AP21, AL590762.6, CTD-3214H19.4, RPL23AP48, CCNI, ARMCX3, VTI1B, RP5-1132H15.2, RTP2, YJEFN3, SLC2A3P1, ZMAT1, RP11-63K6.4, RP11-413E6.11, NPIPP1, SYF2, EIF1B, CZIB, PHKA2, BRD9P2,
AC240274.1, MTCYBP21, NEDD4L, LGMNP1, RP13-33H18.1, CLGN, ZFP57, RPL23AP49, ELP2, MTSS1, RP11-63P12.2, DLG3, PREPL, NRBP2, BCL2, ANKRA2, GOT2P2, OR52K3P, RP4-607J2.1, ARHGEF37, ZNF763, LUC7L3, GOLGA8N, TTC3, CTPS2,
MTND6P21, ACAA2, ANG, ZNF266, ZNF550, SULT1C4, EDA, RP11-408P14.1, WDR82P1, TERF1P4, ZNF397, GJB1, SLC25A5P1, ZRSR2, SNX5P1, STX7, RP11-903H12.5, BNIP3P9, RP5-981L23.2, PLP1, RP11-707G14.8, RPS24, ZNF846, CNN2P3, CCDC174,
H1-0, RP11-694O4.1, WASH4P, RPL5, RP11-85G20.2, HNRNPA1, CTD-3105H18.4, CTD-2207O23.3, ARHGEF6, EFNB2, RP11-403P14.1, SLC25A36, RPL31P3, SPIN3, GRIA2, NLRP7, ZNF154, ZIK1, ZRANB2, SARAF, PNN, EIF3L, RP11-10G12.1, RP11-371A22.1, ZNF664,
ZNF222, AC069154.4, EGFL6, NPR2, HNRNPA1P44, GOT2P3, TTC14, WFIKKN2, S100A7, UBXN2B, OCIAD1, HADH, CTC-338M12.13, HNRNPUL2, MTND4LP14, OGA, SPIN1, MSL1, RAB28P5, RTL5, DCAF7, RBL2, OR7E28P, RPS4XP19, KIZ,
CCL27, GUCY2EP, DDX17, PCDH19, SUDS3, SLC39A6, VPS41, PHF10, ACAD11, GXYLT1, RP11-163E9.2, COPG2, PRUNE1, ANKHD1-EIF4EBP3, AP000275.65, CTC-360J11.4, ZNF449, TCEA1P2, ZNF45, AF011889.5, RPL7AP7, RPL3P2, NXF2B, ZC2HC1A, TARDBP,
RBM5, MORN4, ZNF528, NFIL3, ZNF417, LINC01556, CPNE4, SMIM17, RPL24P2, PNISR, NIPSNAP2, SMARCE1, GOLGA6L10, WSB1, PLIN2, PEX5, RCN1P2, ITGA9, SMIM11B, PI15, MIOXP1, VEGFA, ADHFE1, ELP1, ZFP90

Transcription factor: TBX22 (T-box transcription factor 22)
